post-chaperonin tubulin folding pathway
Homo sapiens, Gene Ontology annotations

Completion of folding of alpha- and beta-tubulin; takes place subsequent to chaperonin-mediated partial folding; mediated by a complex of folding cofactors.

Identifier: GO:0007023
Parent terms: is a tubulin complex assembly
Aspect: biological process
Evidence codes: IBA biological aspect of ancestor; IDA direct assay; IEA electronic annotation; TAS traceable author statement

Genes annotated directly (6):
- TBCEL (tubulin folding cofactor E like): involved in, IBA
- TBCE (tubulin folding cofactor E): involved in, IDA PMID:11847227; IBA
- TBCC (tubulin folding cofactor C): involved in, IDA PMID:11847227; TAS PMID:8706133; IEA; IBA
- TBCB (tubulin folding cofactor B): involved in, IEA
- TBCA (tubulin folding cofactor A): involved in, TAS PMID:8706133; IEA
- TBCD (tubulin folding cofactor D): involved in, IDA PMID:11847227; IEA

Shown not to apply (1):
- RP2 (RP2 activator of ARL3 GTPase): involved in, IDA PMID:11847227
